# Semantic dementia ORPHA:100069

Organism: Homo sapiens
Source: Enrichr library Orphanet Augmented 2021
Set type: genes associated with a disease
Resource: http://www.orphadata.org/

Genes (107):
- ACER3 (alkaline ceramidase 3)
- ACOX1 (acyl-CoA oxidase 1)
- APLP2 (amyloid beta precursor like protein 2)
- ARFIP1 (ARF interacting protein 1)
- ARL6IP5 (ARF like GTPase 6 interacting protein 5)
- ARL8B (ARF like GTPase 8B)
- ASAH1 (N-acylsphingosine amidohydrolase 1)
- ATP6AP2 (ATPase H+ transporting accessory protein 2)
- ATP6V1A (ATPase H+ transporting V1 subunit A)
- ATP6V1B2 (ATPase H+ transporting V1 subunit B2)
- ATP6V1C1 (ATPase H+ transporting V1 subunit C1)
- ATP6V1D (ATPase H+ transporting V1 subunit D)
- ATP6V1H (ATPase H+ transporting V1 subunit H)
- C1QA (complement C1q A chain)
- C1QB (complement C1q B chain)
- C1QC (complement C1q C chain)
- C9orf72 (C9orf72-SMCR8 complex subunit)
- CCPG1 (cell cycle progression 1)
- CD164 (CD164 molecule)
- CDC50A (cell division cycle 50 P4-ATPase accessory subunit A)
- CHMP2B (charged multivesicular body protein 2B)
- CHMP3 (charged multivesicular body protein 3)
- CPM (carboxypeptidase M)
- CREBL2 (cAMP responsive element binding protein like 2)
- CREG1 (cellular repressor of E1A stimulated genes 1)
- CST3 (cystatin C)
- CTSB (cathepsin B)
- CTSD (cathepsin D)
- CTSO (cathepsin O)
- CXCL16 (C-X-C motif chemokine ligand 16)
- DUSP3 (dual specificity phosphatase 3)
- EFR3A (EFR3 homolog A)
- EXOC1 (exocyst complex component 1)
- FBXL5 (F-box and leucine rich repeat protein 5)
- FCHO2 (FCH and mu domain containing endocytic adaptor 2)
- FPR3 (formyl peptide receptor 3)
- FUCA1 (alpha-L-fucosidase 1)
- GASK1B (golgi associated kinase 1B)
- GM2A (ganglioside GM2 activator)
- GNS (glucosamine (N-acetyl)-6-sulfatase)
- GPNMB (glycoprotein nmb)
- GPR137B (G protein-coupled receptor 137B)
- GRN (granulin precursor)
- GSN (gelsolin)
- HEXB (hexosaminidase subunit beta)
- HNMT (histamine N-methyltransferase)
- IFNAR1 (interferon alpha and beta receptor subunit 1)
- IFNGR1 (interferon gamma receptor 1)
- IL13RA1 (interleukin 13 receptor subunit alpha 1)
- ITM2B (integral membrane protein 2B)
- LACC1 (laccase domain multifunctional purine nucleosidase 1)
- LAMP2 (lysosome associated membrane protein 2)
- LEPROT (leptin receptor overlapping transcript)
- LIPA (lipase A, lysosomal acid type)
- LMBRD1 (LMBR1 domain containing 1)
- MAFB (MAF bZIP transcription factor B)
- MAPT (microtubule associated protein tau)
- NBR1 (NBR1 autophagy cargo receptor)
- NDFIP1 (Nedd4 family interacting protein 1)
- NPC2 (NPC intracellular cholesterol transporter 2)
- NPTN (neuroplastin)
- PJA2 (praja ring finger ubiquitin ligase 2)
- PLEKHB2 (pleckstrin homology domain containing B2)
- PNPLA8 (patatin like domain 8, phospholipase A2)
- PSAP (prosaposin)
- PSEN1 (presenilin 1)
- RAB10 (RAB10, member RAS oncogene family)
- RAB14 (RAB14, member RAS oncogene family)
- RAB18 (RAB18, member RAS oncogene family)
- RAB1A (RAB1A, member RAS oncogene family)
- RAB2A (RAB2A, member RAS oncogene family)
- RAB5A (RAB5A, member RAS oncogene family)
- REEP5 (receptor accessory protein 5)
- RIN2 (Ras and Rab interactor 2)
- RNF13 (ring finger protein 13)
- RNF141 (ring finger protein 141)
- SAT1 (spermidine/spermine N1-acetyltransferase 1)
- SCARB2 (scavenger receptor class B member 2)
- SDCBP (syndecan binding protein)
- SEL1L (SEL1L adaptor subunit of SYVN1 ubiquitin ligase)
- SERINC1 (serine incorporator 1)
- SERINC3 (serine incorporator 3)
- SLC31A2 (solute carrier family 31 member 2)
- SLC35A5 (solute carrier family 35 member A5)
- SLC49A4 (solute carrier family 49 member 4)
- SMIM14 (small integral membrane protein 14)
- SMPDL3A (sphingomyelin phosphodiesterase acid like 3A)
- SPPL2A (signal peptide peptidase like 2A)
- STAM2 (signal transducing adaptor molecule 2)
- STX12 (syntaxin 12)
- STX7 (syntaxin 7)
- TAX1BP1 (Tax1 binding protein 1)
- TM9SF2 (transmembrane 9 superfamily member 2)
- TMBIM4 (transmembrane BAX inhibitor motif containing 4)
- TMBIM6 (transmembrane BAX inhibitor motif containing 6)
- TMED10 (transmembrane p24 trafficking protein 10)
- TMEM106B (transmembrane protein 106B)
- TMEM144 (transmembrane protein 144)
- TMEM59 (transmembrane protein 59)
- TMEM9B (TMEM9 domain family member B)
- TREM2 (triggering receptor expressed on myeloid cells 2)
- UBE2W (ubiquitin conjugating enzyme E2 W)
- UBL3 (ubiquitin like 3)
- UEVLD (UEV and lactate/malate dehyrogenase domains)
- VAMP3 (vesicle associated membrane protein 3)
- VSIG4 (V-set and immunoglobulin domain containing 4)
- ZFYVE16 (zinc finger FYVE-type containing 16)
